# Electron Transport Chain(Homo sapiens)

Organism: Homo sapiens
Source: Harmonizome dataset WikiPathways Pathways 2014
Set type: pathway

Genes (106):
ATP5F1A, ATP5F1B, ATP5F1C, ATP5F1D, ATP5F1E, ATP5IF1, ATP5MC1, ATP5MC2, ATP5MC3, ATP5ME, ATP5MF, ATP5MG, ATP5PB, ATP5PD, ATP5PF, ATP5PO, COX11, COX15, COX17, COX4I1, COX5A, COX5B, COX6A1, COX6A2, COX6B1,
COX6C, COX7A1, COX7A2, COX7A2L, COX7B, COX7C, COX8A, COXFA4, DMAC2L, MIR4691, MT-ATP6, MT-ATP8, MT-CO1, MT-CO2, MT-CO3, MT-CYB, MT-ND1, MT-ND2, MT-ND3, MT-ND4, MT-ND4L, MT-ND5, MT-ND6, NDUFA1, NDUFA10,
NDUFA12, NDUFA2, NDUFA3, NDUFA5, NDUFA6, NDUFA7, NDUFA8, NDUFA9, NDUFAB1, NDUFB1, NDUFB10, NDUFB2, NDUFB3, NDUFB4, NDUFB5, NDUFB6, NDUFB7, NDUFB8, NDUFB9, NDUFC1, NDUFC2, NDUFC2-KCTD14, NDUFS1, NDUFS2, NDUFS3,
NDUFS4, NDUFS5, NDUFS6, NDUFS7, NDUFS8, NDUFV1, NDUFV2, NDUFV3, SCO1, SDHA, SDHB, SDHC, SDHD, SLC25A14, SLC25A27, SLC25A4, SLC25A5, SLC25A6, SURF1, UCP1, UCP2, UCP3, UQCR10, UQCR11, UQCRB,
UQCRC1, UQCRC2, UQCRFS1, UQCRH, UQCRHL, UQCRQ

Link: http://www.wikipathways.org/instance/WP111_r82216
